Organism: Homo sapiens
Source: ChEA3 tissue library, urinary
Content: genes co-expressed with the factor in samples of this tissue

Co-expressed genes (300):
PIP5K1A, OBI1, EXOSC10, SMG5, RCC1, AGK, POLR1E, CTPS1, GOLGA8H, NCAPD2, MSTO1, CHD1L, PRMT5, DAP3, POLR2B, NEMP1, CDK2, CEP85, IPO5, BMS1, DTL, NUP205, PLK4, RRM1, ODAD2,
TOPBP1, MSTO2P, USP13, KDM4D, CCT3, ORC1, CCNF, POLR3C, NEIL3, TDRKH, IARS1, RAD54L, TAF5L, CCNA2, HSPA14, ZWINT, C5orf34, TBCE, TIMELESS, LA16C-60H5.7, ULK4P3, CAD, NUP153, PA2G4, BORA,
EIF2S3, DCLRE1A, KDM4A, DCLRE1B, ZNF629, SLC6A15, RFC5, TTC4, POLR1B, DEPDC1, WARS2, NCAPG, CDCA7, SMARCAL1, CDC7, ESX1, RAET1K, CSTF2T, MCM2, HMGN4, ADO, RUMY4, PRDM13, RUMY2, OCRL,
KIF20A, MKX, FOXM1, MCM6, FSD1, NOP14, TAF4B, WDR77, TMEM74, NCAPH, RP11-345F18.1, FMN2, MCM5, NUP188, TARS1, RAVER2, GTF3C2, MRPS27, PLAAT1, DARS2, RACGAP1, CARHSP1, UBQLN4, POU4F1, ELOVL2,
SLC10A4, MTHFD1L, NDC1, CKAP2, CHTOP, RCC2, EPRS1, API5, NCAPG2, XPOT, DDX21, TARS2, ELOA, TUBA1B, RP11-423H2.1, PI4KB, WDCP, HLTF, PRC1, SSRP1, CCNB1, IL12A, BUB1, CIP2A, HAUS6,
MASTL, GEMIN5, LARS1, RP11-381E24.1, CENPN, MYBL2, INTS7, EXO1, LIN9, PAX6, ERCC2, CDC25A, NCAPD3, IQGAP3, NOP2, GALNT13, UCK2, PAICS, KIF2C, YARS1, SUSD5, NBEAP3, MAD2L1, ILF2, PARP1,
SV2A, STIL, RFC4, EDC4, LHX8, PKN3, TCOF1, IMPDH2, CKAP5, TUBGCP3, ZC3HC1, NKX3-2, SF3A3, NUP133, DDX12P, TTK, CAND2, ARHGAP11A, FAM86DP, ORC3, HMMR, CDC123, RPA2, MAP7D3, TYMS,
NUDT5, PRIM1, NUS1, HEATR1, GTF2H2C, GNB4, C4orf46, GLE1, IPO7, SPDL1, HNRNPA1P16, NOB1, HEATR3, RUMY3, RAB39A, DDX20, ZNF239, HDAC3, FEN1, SMC4, SASS6, KCNJ4, GFOD3P, UHRF1, ANKRD19P,
FKBP4, MAZ, CTD-2116N17.1, MRPS2, NOL10, NUF2, SNX18P7, BBS7, CDKN2C, RACK1, IQCB1, MCMBP, BUB1B, RPRD1A, UBR7, RFLNA, ATF4, WDHD1, DLX1, MTHFD1, FDPS, TROAP, RUMY1, SCML2, CDC45,
SMIM10, CHAF1A, ANKRD18EP, MCM10, ZKSCAN2, ALG1L13P, AMMECR1L, LARS2, LMNB1, ANO5, RP11-22B23.1, CDC23, GOLGA8VP, SGO1, ERCC3, ELP1, MRPL9, PPP1R8, RRN3, NKRF, CDC25C, CKAP2L, KATNB1, GPR180, CPOX,
PPAT, LRIG1, CCT5, IARS2, DESI2, WDR5, TTLL4, ALG10, VGLL2, CDCA8, RNF40, ULBP3, RHOQP1, SNRNP40, PSRC1, MARS1, GAPDHS, USP1, DNMT1, ACLY, FANCI, ABCF2, IQCC, CSE1L, TRIP13,
PPA1, CS, KNSTRN, ABCE1, ZSCAN32, SUV39H1, ZMYM4, CENPE, LMNB2, USP10, DHX9, CENPI, MTX1, USP39, ZNF79, DHFR, SAE1, HNRNPA1L2, ENHO, LBR, ADSL, AC004381.6, MCM3, CKS1B, DDIAS

Transcription factor: RFX5 (regulatory factor X5)
